abdomen
Homo sapiens, Harmonizome dataset TISSUES Text-mining Tissue Protein Expression Evidence Scores

1: The part of the body between the thorax and the pelvis; also: the cavity of this part of the trunk containing the chief viscera. 2: The posterior section of the body behind the thorax in an arthropod. (BRENDA Tissue and Enzyme Source Ontology, BTO_0000020)

Set type: tissue
Association: protein-tissue associations from automated text-mining of biomedical literature
Measurement: association by text-mining

Genes (2519):
ALB, INS, TNF, LEP, CRP, IL6, F2, PTGS2, CD4, IL1B, NOS2, TLR4, CD79A, PTH, ALPP, ALPG, ALPL, AFP, CRPPA, CCL2, SMUG1, REN, PPARG, NAMPT, TLR2,
ACP3, RETN, TGFB1, IL2, MPO, PLG, NFKBIA, APOB, SERPINE1, GOT2, SOD2, IL10, MMP9, NFATC1, MYD88, CD5, GOT1, LPL, ITGAM, JUN, PLA2G1B, VEGFA, ICAM1, IGF1, FN1,
AKT1, B2M, CTSK, TYMS, CAT, TF, HMOX1, PLAT, SST, FTL, CD86, FTH1, KNG1, NPPA, TP53, ACE, MSLN, DHFR, CDH1, MMP2, CD34, KLHL27, SERPINC1, SERPINA12, THY1,
CALB2, CSN1S1, KRT20, HMGB1, FOXP3, TSPO, MAPK8, GPR176, GCG, CXCL8, CASP3, TAC1, CD44, KRT7, CD68, RPL29, ADA, IL4, SHBG, TTR, IL1A, BRCA1, F3, ITGAE, WT1,
EPO, LYZ, FASN, DNAH8, HBA2, PTGER4, ITLN1, GPX4, CSF2, GPX5, TNFSF11, TLR9, LIPE, GPX1, GABARAP, STAT1, SELL, DECR1, HBA1, SELP, ENO2, GGT1, HSD11B1, LPA, C5AR1,
AMD1, TRAF6, APOA1, PPARGC1B, POMC, GHRL, AQP1, RBP4, PLAU, CD19, MUC21, RDH11, KIT, F8, IFNA1, PCLAF, GUSB, CD40, ERBB2, COG2, TNFRSF11B, YBX1, ABCA1, ALOX5, ZNF135,
FOS, ADRB3, APOLD1, CCL3, TLR3, ESR1, APOE, SELE, ODC1, TIMP1, MIF, AVP, LY96, EPCAM, PLA2G2A, PDGFRA, MAPK3, SREBF1, STAT3, DCSTAMP, MGAM, MEFV, CXCL10, VCAM1, AHSG,
F5, ANXA5, SCARB1, PIK3CG, HPR, BRCA2, UCP1, HP, CXCL1, EWSR1, BAX, NFAT5, PNPLA2, PCNA, ATP2C1, LEPR, CMA1, DACH1, EGFR, PPARA, NOS3, SRC, CD80, HRAS, CALCA,
CD36, MAPK14, MADCAM1, CTSB, ITGA2, CCL5, PGR, JAK2, SDHB, CCR2, GLB1, TTN, FABP4, IL5, CXCR2, VWF, SCARB2, PNMA2, CARD17P, BGLAP, PTPRC, AK5, AMIGO2, ATP12A, EDN1,
ATP4A, PARP1, TNFRSF1A, NCAM1, SDHD, PROS1, NPY, CSF1R, NR3C1, KRAS, SYK, SYP, FASLG, CCL13, HDC, CXCL12, REG3A, CD69, GHRH, RNASEH2A, PTGDS, TXNL1, INSR, SOCS3, GNRH1,
IGFBP3, CALCR, MB, REL, NRAS, MTOR, MUC16, TNFRSF1B, PLIN1, PTGIR, HSPA4, CDKN2A, NT5E, IL1RN, CHGA, IRAK1, UCP2, BCHE, TOP1, MRC1, ASRGL1, NCAPD2, VEGFC, SERPING1, NPS,
CCR1, GAPDH, LTF, KRT5, NOTCH1, IRF3, TLR6, HK1, CALM2, CALM3, CALM1, GC, GLS2, PAF1, CPA3, SDHC, ADIPOR1, IFNA2, FUT4, TIMP2, CCN2, TXNL4B, CSF1, ITGAL, NGF,
RAG2, FTO, IL2RA, ITGA4, ABCG1, LAX1, CXCL2, CAMP, PKM, CCR5, PER1, WFDC2, HLA-B, RARRES2, CD163, LGALS3, FOLR2, C3, PDPN, COL18A1, ALK, KLK3, KRTAP1-3, TLR1, G6PD,
APOC3, ANO1, HOXA9, CREB1, GSTA2, GSTA4, IL18, KRTAP1-1, MMP1, IFNB1, FPGS, GSTA3, GSTA1, MUC2, CTSD, BCKDHA, CCR7, TRAC, ADIPOR2, NF1, GLS, THBD, ARG1, TBP, ACTG1,
ELOVL2, FLT1, DNTT, KLKB1, TFRC, SPP1, TNFSF13B, PIDD1, PKLR, SERPINF2, ABRA, LBP, SAA1, MMP3, NCAPD3, AGT, MUC1, ACTB, HMGA2, CS, AGER, CASP8, CNR1, IL17A, FGF2,
CXCR3, CP, SEBOX, IRS1, TLR7, MC4R, CTSC, ELANE, VIP, EDA, IRF1, MPIG6B, SPG7, GJB6, IL4I1, AMBP, NELFCD, F7, IGHV1-2, PNPLA3, BTK, SERPINA1, CASP9, TPM1, TNNT2,
PGRMC1, ADIPOQ, NTS, PRKAG3, LIF, GAST, HPD, APOA2, MET, CR1, SIRT1, CDH2, SERPINB1, SCD, GHR, CCL4, ACACA, SERPINB3, ANGPTL4, UMPS, IGFBP1, RELA, CCL25, TRIAP1, FOLR1,
PTGS1, NOM1, HSPD1, ABCB1, CXCL9, PFKM, PIK3C2A, FGD1, WDFY2, AR, KDR, MLANA, EDNRA, PPT1, LCN2, NOD2, ITGB2, MMP7, BIRC5, CTRL, CD99, KLK6, CCND1, GGT2P, CYGB,
MUC4, CD9, CST3, NLRP3, LALBA, LYPLAL1, SMAD2, IRF6, HSD11B2, EPX, TPT1, LAP3, GSR, CTLA4, FRY, LPAL2, UCP3, ESAM, APP, MLX, LATS1, CX3CR1, HPSE, CD22, ANXA1,
TXN, STAT6, PER2, LDLR, HAMP, MKKS, SLC11A1, BCR, MITF, LARS1, PIGA, CFD, TG, H6PD, PPARGC1A, KNTC1, B3GAT1, CTSS, SIRPA, CD276, PTEN, CCL22, TNFSF10, SMAD3, MMP14,
LPAR2, CD40LG, MAF, GGA1, G6PC1, CRH, MUC5B, IL3, IL27RA, GH1, HBEGF, LTA4H, RET, IFI30, IGF2, P2RX7, CSF3, AAAS, MFGE8, FBXL20, HIF1A, TMEM18, IL32, IL15, ZNF35,
SLC2A1, CA2, TNFRSF11A, PNLIP, MMP10, MAP3K8, DPP4, LYVE1, TLR5, KRT18, CXCL13, RAG1, TCHH, FGF23, HSP90AA1, PTGES, LCK, CALD1, HSPA9, CDX2, CFH, PLA2G10, TREM1, PPCS, BCL2L1,
CCR3, LOX, PAX8, NFE2L2, CCK, KITLG, IL33, TIRAP, ADAM17, TGM2, ACP5, AQP7, DDX41, ADSL, TRIM37, LAMP1, CAST, F12, GRP, F9, PHF20, OCSTAMP, PGF, ETV3, COL2A1,
THBS1, MTHFR, TRPC7, FABP2, PRL, SELPLG, ADK, SMAD7, CD6, IKBKB, DGAT2, PRF1, BMP2, CIDEC, ADM, IDO1, RHAG, AGXT, LTA, HAS1, RAC1, NAA50, ITGB3, COL3A1, HCK,
NPPC, CAND2, SHD, SULT2A1, DCK, AQP2, TEF, APRT, TGM4, FBN2, IDH2, HTR3A, LTBR, CETP, KRT77, CCL17, TBX21, AGRP, RAC3, CD24, ESR2, PSMC6, CPB2, UPRT, OSBPL8,
CTSL, TJP1, MAP2K1, CCDC14, H2AC20, H2AC18, H2AC19, MBTPS1, SH3BP2, LMNA, GREM2, PYGB, PYY, SLC17A5, TBX1, PYGL, CDA, TACR1, KRT8, REG1B, LGALS4, NRXN3, PYGM, SCN10A, IL6R,
OSCAR, RB1, TMPRSS15, CD99L2, IRAK4, FUS, TGFB3, SIK3, SLPI, NPPB, ACBD7, OSBPL11, IFT122, C1QL2, SLC5A7, SMPD1, KLK1, APCS, IAPP, PTHLH, CEBPD, SRPX2, EIF2AK3, CADM1, ACLY,
MMP13, GEN1, MCOLN1, S100A8, CD8A, INPP5D, UCK2, ALDH1A1, CEBPB, ACHE, IL13, IGLV3-10, PRKAR1A, PTPN11, CD8B, CD1D, TRPV1, S100A9, FLNA, CLEC10A, TBX15, DGAT1, FEV, AKR1C2, LIPC,
FDPS, PDE4A, COL1A2, S100A6, MTTP, BPI, TGFB2, IL12B, PIP, TP63, IGFBP2, IL7R, ANXA2, NME1, PAOX, NAAA, PAX2, CXCL5, TKT, CCR6, ALYREF, PLA2G7, CR2, CXCR5, CXCR4,
MDH1, SPHK1, MIB1, EPHA2, TH, SRM, NCR3, CDKN1A, NR3C2, CAV1, HRH1, UCK1, ADRB2, CCL21, ANG, UCKL1, HLA-C, SERPINA4, AVPR2, MYOG, PROM1, EHF, CD38, ADCYAP1, FCER2,
LGALS7, LTB, CD93, SLC6A7, NFKBIB, HSF1, MDH2, SRCIN1, ARAP3, SOCS1, F10, REV3L, CTSG, RBM42, ITGA3, TCIRG1, FGR, PGLS, HRK, TICAM2, NME2, AKR1B1, TSLP, NOC4L, SPINK1,
SH2B1, CD7, IMPACT, OLR1, MEN1, RMI2, OR10T2, PLIN2, IFNG, FGF21, PPAT, TSKU, MDM2, RETNLB, NEB, NPHS1, AHR, H2AX, MYC, NDUFS7, PTAFR, FGF1, GZMB, NUMBL, PF4,
BMP2K, PDGFB, AQP3, EPOR, PNP, LYN, KLK5, MYL12A, POLI, TNNI3, TMEM140, STEAP4, KMT2A, TCN2, PTPRO, AOC3, RIPK2, A1BG, IRF4, LGALS1, MMP11, B4GALT5, AIM2, PTCH1, MMP8,
DCTD, ATG5, SPIC, STAT4, COL14A1, DHDH, SERPINB6, HLA-A, NEGR1, ANGPT2, DTWD2, SYDE2, ERAS, C5, GPR83, PAPPA, TNFRSF18, DHX38, NME1-NME2, USF2, PRSS3, GFAP, SMS, AKR1C3, GUCY2C,
STING1, RNF103, THNSL2, NPR1, CLEC3A, TYMP, MBP, PPP1CA, FABP3, CDK4, SRGN, BCL6, RELT, ACOT13, LPO, CDH3, MID2, HDAC11, GPR45, PRB3, SLC6A6, FAU, DLL1, SAT1, DAND5,
PON1, MSTN, PRSS1, S100A4, ADGRE1, PSMC1, KLK4, IRS2, TFPI, OR10K1, CCL20, KAT5, NF2, FCGR1A, VDR, EIF4EBP1, PLA2G4A, SDC1, GDF15, LY75, CX3CL1, PAEP, SLC5A8, SAA2, SPARC,
MAP3K7, CCL11, UPP1, DDIT3, FGFR2, RAB21, ITGB7, CELA1, ARHGEF12, PER3, STAB2, NLRC4, NLE1, ALPI, CLEC2B, BSG, NOD1, BCL2, FLT4, MACC1, TBCE, MGP, MTCH2, CPB1, LBR,
TK1, MYLK, CCL18, PTPRD, GATA3, MYOD1, F2RL1, FBL, CYP1A1, S100P, SLC36A4, ALLC, HPX, CCL7, HDAC9, SARS1, MRPL40, XIAP, VLDLR, CLCN7, CBS, PPBP, AFF2, IGHV3-30, CXCL11,
SH3GL1, GPI, TRIM44, GET4, NOL4, LTB4R, ADSS2, TMEM127, IDH3A, MRAP, PPY, FBXO17, OSTM1, PIK3CA, HAND1, VCX3B, MAGOH, ITGB4, GFER, CHRFAM7A, CD46, NBPF10, THRSP, MBL2, MGAT4C,
CELA3B, CYP2A13, GSS, ALG8, RUNX1T1, FAAH, CISH, CDH5, CLEC7A, WIPF2, AMH, ATM, MCAM, DHODH, PXN, PDLIM1, LDHA, MMD, MYBPC1, GRB2, PTPN12, MC3R, HSF4, CXCL14, CLDN4,
CYBB, EZR, NOX1, VCX3A, OCLN, CMKLR1, SPI1, SGO1, ZC3H4, IDH3B, SERPINH1, ITGB1, INSIG2, SAG, PRTN3, CCL19, CAPNS1, CPT1A, MAGOHB, CNR2, FBLL1, CNOT2, PPAN, KCTD15, PTPN3,
AIFM1, TBXAS1, NOTUM, PDGFRB, ETS2, SLC40A1, CYP2B6, MNX1, SMAP2, GMPS, OTC, GART, NLRP4, CDC42, CARTPT, PRDX5, MUC6, AKR1C1, ZEB1, GNPDA2, CTH, ZMPSTE24, FOXO1, PRDX2, COX7C,
UBE2K, IL33R, TGFBR2, CDK11A, ZFPL1, SEMA5A, TWNK, CA1, MLN, GP2, ABCC3, MX1, VSTM2B, SLC7A11, IRAK3, OCIAD2, ATIC, SERTAD2, LPIN1, ANGPT1, KRT19, UNG, C1QTNF3, RUNX2, CAD,
HSPA1A, CD33, RPS6KA5, GIMAP5, EDN3, LIG3, TYROBP, GCLC, SLAMF8, OR4F29, NCOA1, TAP1, MAP2K3, TFE3, KEAP1, SERPINB2, PHYH, EMP2, CD5L, RNPEP, PTPA, SDHAF2, CCR4, MLXIPL, HGF,
CDK2, VAV1, MYH6, HK2, FXYD1, ARRB1, ACTA1, POLR2C, POLA1, POLR1A, TCF7L2, CCL15, MIR146A, MTIF3, TFAM, ZHX2, ADCY2, SP6, ADIG, CIITA, USF1, LCE1C, CD59, PRNP, CFP,
CBL, MAPKAPK2, CDCP1, MLH1, C1QTNF9, AVIL, DLGAP4, H3-3B, H3-3A, ATF6, RYR1, UPK3B, APOC1, RAPGEF3, IRF8, CD55, ADRA2A, CABCOCO1, GRN, HSPBP1, PPARD, ZNF423, PITX2, TLR8, DLK1,
CHKB, CLPS, IL23A, ACOT7, BMP7, PRKDC, GPR18, IDH3G, IFT70B, SMARCA2, MSH2, RNF112, RAC2, SRI, LRP10, ITGB8, ZC3H12D, CXCR1, FSCN1, TIA1, FLI1, NFATC2, ARHGAP33, IFNAR2, BOK,
NDUFB9, CCL4L1, REG1A, ITGA5, MYH11, ITGB6, PIK3C3, IDH1, GLYCAM1, JMJD6, FFAR4, TAF8, DUSP1, LCAT, PTGDR, ERCC1, ZNF79, FCGR2B, GAS2L3, COL6A1, CCL8, CD200, CD1C, CANX, DCAF6,
ACO2, RMI1, GATA2, GORAB, SDF2L1, HLA-DMA, MDK, PLEC, B4GALNT2, CFI, VIM, RFXANK, PIGG, IRS4, CTNNB1, HIGD2A, NANOG, PELI2, CTSA, RPAP2, GCH1, GPANK1, RRM1, NFKBID, CDKN2B,
BIRC2, CES1, DCXR, GPR68, REG4, NPC1, RIPK1, TNFSF8, PTH1R, PLSCR3, PYCR1, OR10A4, HBE1, OSTC, FAT2, ALDH1A2, MSN, TNFRSF13C, SRY, AICDA, SPIRE1, NEK8, STX2, GCLM, PIGR,
TIMD4, RGMA, TMX1, VCL, SLC27A1, SUMF2, ID3, RPS6KB1, ADORA2A, MSH6, IMMT, KLF3, TPH1, GAL, CD247, ME1, CD83, COQ8B, CASP10, GGA3, IL9, CEP83, MARK3, SDCBP, IL1R1,
MGLL, MST1, DPYD, DSCR8, RAB20, ADAMTS9, ENPP1, MAPT, CPA6, DDX24, CILK1, TENT4A, H3-7, ABCG2, TRIB2, POLE, FECH, CEBPE, SDF4, CA3, COX5A, IFIT2, ST6GAL1, ADGRL4, KAT8,
TSPYL2, ARL2BP, TMEM132D, ILK, ATF3, TERT, ADAM7, PTPN1, NDUFS4, PDXP, GCK, NOVA2, CLDN7, DTYMK, OSBPL3, PRRC2A, TNFSF4, EGR1, ZNF622, LIPG, GSK3B, MARS1, CEL, TYRO3, IGLV2-14,
VIPR1, LONP1, INSL3, PPP1R12A, CABIN1, LIM2, SERPINA6, HDAC2, DES, EXOSC4, SLC30A7, EIF3A, FOSL1, RRN3, GHSR, PLD2, CTPS2, JUNB, OAT, AZGP1, FLCN, RPS19BP1, PPIC, CALML6, AMFR,
IGF2BP2, RETREG3, CLDN3, MME, PSG9, TNFRSF6B, OSM, PDXK, MKI67, CSK, CA10, ARID3B, CCL1, LUM, CHRNA4, PLA2G6, NQO1, LMAN1, SEPTIN2, CAPN2, ACSS1, CCL4L2, GPR32, DIABLO, H1-10,
HBB, AGAP2, PRKCSH, ST13, PLTP, CD79B, ZFPM1, P4HB, LDHB, TPM2, SCN4A, GGCX, H3C13, H3C14, H3C15, RPS3, KCNA2, MYL2, GZMA, PTMS, SERPINB8, YBX2, KCNA1, HGD, PLA2G2D,
HEXD, NAV3, CSNK1G3, ATP11A, ALDH1A3, EEF2, IL5RA, MYH1, MYF6, ADAM2, PHB2, ATOH8, QPCT, CAPN3, ZFYVE9, LDHAL6B, PBK, TDO2, COMP, TCEA1, CACNA1B, SLC2A10, CHKA, NUP107, MYF5,
LDHAL6A, AGR3, H2AC8, H2AC4, LRR1, ITLN2, ASPH, RGL1, GIMAP4, SP9, USP9X, PIGK, SVOP, OPA3, HOXD12, SGCD, AGR2, H2BC26, H2BC18, ENPEP, H2BC9, HYAL1, H2BC5, PLA2G5, H2BC1,
NFE2L3, GM2A, SPAM1, GABRD, H2BC7, H2BC4, GYS1, KCNH3, PVALB, FAM3C, ADAM23, ACTA2, EVL, GIMAP1, TMOD4, GPR78, STOX1, COL6A3, TEX15, TPM3, CTXN1, CILP2, PLEK2, MARS2, ACAN,
PID1, SCAND1, TRIM47, SLC12A2, ARNT, VIT, BAG5, SLC2A6, GYG1, LDHC, EIF2B5, GIMAP6, ANKLE1, GIMAP7, WRNIP1, PSMA1, MSRA, PHIP, CCN6, QDPR, LCMT2, FOXA3, SCIN, ADAM22, RPE,
SETD2, HUNK, CACNA1S, ARNT2, HIP1, ADA2, GPC2, C1QTNF5, SOX17, CFL1, CDIPT, CTSH, DHRS11, MYH10, MINK1, GLRA1, LINC01587, SCN3A, DDX47, OR6B2, ASPN, IGLL1, FZD5, WNT5B, TREH,
KLHL17, GATA6, CD3E, ALKBH1, KLRC3, SERTAD3, CCNH, NANP, GIPC2, BHLHE41, CD207, RHBG, FOXF1, SCN8A, XPNPEP1, FUT9, ACAP3, IFRD1, LRP4, GRIN2D, MYL3, DDB1, TAF15, CST4, ASPSCR1,
B4GALT3, B4GALT2, HLA-DPB1, KLHL12, SIM1, ME3, TRPC4, YJU2B, PLAA, ZFPM2, ANKRD11, HAS2, AK1, KLK11, FNDC5, BBS1, KBTBD2, NMS, POLD1, MFF, LDB2, YWHAZ, CD47, OAZ3, TRIP10,
TNNI1, REG3G, ATP6V0A1, AGA, ASPA, ZFYVE1, CPEB4, FUT7, KRT222, NDST4, PGLYRP1, WDR20, COL9A2, SBNO2, INPP5J, TAPT1, HKDC1, TNNT3, GIMAP8, MMP25, WNT7B, KRT86, PAGE5, WIF1, WDHD1,
NETO2, KCNJ13, TMPRSS11D, SELENOM, DHRSX, A4GALT, MTHFD1L, ELOVL7, SLC25A18, PLCH2, TCF7, TBR1, RACGAP1, CDC42EP1, CDSN, FCN3, MCTP2, RSPO3, ITGA1, C11orf58, CKMT1A, OBSCN, CCDC3, MX2, ACACB,
ADAM28, HTRA1, ART1, E2F8, ZNF324, H4C3, H4C2, H4C1, H4C6, H4C5, H4C4, H4C12, H4C11, H4C9, H4C8, H4C15, H4C14, RTP1, H4C13, H4C16, SCGB1A1, MMP17, MYO10, TMOD1, GJD4,
NUCB2, CKMT2, MMP15, CHRM1, HES4, CCDC34, IGIP, FOXP1, LMO3, BATF3, POC5, LMBRD1, GPR155, RPS6, FCN2, EDN2, CRY1, PPP1R10P1, HSPH1, ITGA2B, GPR61, PRSS58, CRHBP, SSB, GALNT9,
CFHR1, GATA4, NFE2, KCNA6, PBX1, CKMT1B, MYPN, IL31RA, CCT7, ACSBG2, GDF11, PRAMEF12, WRN, RPL22, ME2, HFE, QPCTL, ENPP3, CHCHD3, OSBPL7, KCNA7, WNT2, PLCD3, CYC1, LAMA2,
IL15RA, LIG1, KIF21B, CTBS, DNAJA4, AGO1, PNPLA4, TNNT1, LINGO2, RHOA, MYBPC2, DMRTA1, SCX, CYP20A1, ASIC1, GIP, ACADVL, SFRP5, LIG4, LGMN, AP1G1, ACOX1, TUB, ASPNAT, DMD,
NR5A2, NKX6-2, NPY1R, CHST14, SAMD3, SNED1, HHAT, ATP5PO, C1D, DFFB, CD63, KLF7, KIF1B, LVRN, CAPN15, IGFBP7, SPATA1, NPR3, PPP1R14A, CAB39L, NPTN, SH2D3C, MAT1A, PIH2, TSPAN31,
SLN, GLO1, CNTN3, CHPF, ZNF675, HOXC13, PLSCR4, ALDH2, PTGER2, TRDN, MYOM2, STK10, PATE2, FGA, HADHB, CYP21A2, ELSPBP1, CRY2, PTBP2, RHOD, OLA1, BBS10, PPBPP1, TNKS, ABCF1,
UBTF, PLA2R1, OIP5, COLQ, STK33, IL25, MNT, ADM5, KCNH2, RAB11A, AZU1, MYDGF, LCORL, CHPF2, SOST, ZKSCAN1, PGLYRP4, SUGP1, ARPC3, RBP7, ST20, BTNL2, FRS2, PHACTR3, AGK,
PAPSS1, ESD, ZNF652, HMGCL, PIGB, LSR, MAP3K12, THAP3, VKORC1, PNN, FOXC2, WNT10B, CHAT, EYS, SEC16B, IL12A, SHOX2, DUSP6, CPA4, CXCR6, AQR, BST1, TFAP2B, NCS1, MMP16,
MIB2, MAP9, FXR1, ACADM, MMP19, ARHGEF9, ELL, PFKP, UGP2, PALLD, RBM38, HIP1R, PSIP1, NCBP2, CALR, ESRP2, INHBC, ANK1, S100A1, GYS2, RASSF2, DNMT3A, PECR, FADS1, MED12,
ZNRF3, ENPP2, POU2F3, ADCY4, PLXNB1, PDIA3, FOXA2, GIPC1, PRDM16, ENDOG, STEAP2, SLC6A2, TM4SF1, SLC25A16, CYP19A1, RAB4B, ZNF23, SPRR2A, HAS3, REPIN1, TRARG1, ARPC2, FBP1, PIWIL1, IBSP,
ADCY7, SFTPD, PLSCR1, MSGN1, SETD1A, VMAC, PABPN1, GDF5, OSBP, IGLV9-49, ICOSLG, LOXL2, CSRP3, OMD, XYLB, LIPH, REXO2, EIF2S1, RORC, ZNF347, UCHL5, NVL, LEF1, RGN, WSB1,
NDUFB8, AGFG2, CCR9, AQP5, ARMC9, SPOCK3, PHGDH, PROK2, MBTPS2, GP6, EED, SRMS, CALCOCO2, COPB1, NRF1, VTCN1, IFI6, NGEF, PRKAA2, RNF34, BEND3, FFAR2, NFKB1, SF3A2, PHB1,
SACK1D, SPON2, CSRP1, BOP1, CBLN4, BIN3, IGKC, VCP, AHSA1, PARP9, ILF3, TXNDC12, NAV1, MED4, KRT37, CAPN1, CXXC1, TRIM29, RP9, CSNK2A1, NHERF4, ENTPD2, TAGLN, S100B, LEMD1,
C4A, PCDH8, ABCC10, EHMT2, MRPL58, GLUD2, HADHA, XRCC6, LACRT, SHPK, DCN, POU1F1, KCNN4, CPS1, PLPP6, SEC61A1, APLF, LMBR1, KCNC1, NDUFC2, FCMR, COLEC10, HCCAT5, HELZ, ABCC8,
PIF1, PKHD1, DIO3, BARD1, EIF4A2, CSRP2, CKB, NUP88, HM13, CACNA1D, CRISP3, RAB4A, CLEC4C, PRAMEF6, CHFR, MAT2A, FARP1, MTX2, UBE2B, A2M, ECI2, HLA-DQB1, HADH, SLC30A5, EFS,
MYH3, LSM1, SLC25A6, AMPD1, GLUD1, TAPBP, GRIN2B, KCNA5, PARG, EPRS1, HPGDS, SESN2, UBR5, ERC1, AADACL3, SGMS1, TEAD4, LAMB1, P4HTM, PTPRM, CMTM7, ABCA7, SAMD11, RXRG, ITGB5,
CIB1, UGT1A3, SCN2A, PRKCI, TUBA1A, SLC35G5, HAUS3, CYP3A4, PLAC8, NAGA, FCAR, PPP1R12B, PDSS1, PLCG2, HSPB1, OR1L1, NRL, LUC7L, VILL, LRRC25, NR1H2, ACSL4, CSH1, CKM, SEH1L,
DDOST, KIR2DL1, THOP1, FEM1A, HDX, PEX6, QTRT1, HSPA8, TES, UGT1A7, DEGS1, PPID, KCNH6, CSH2, CARHSP1, UGT1A10, UGT1A8, UGT1A5, TAB3, LCN9, UGT1A4, JAK1, ATP6V0D2, GAGE1, SFTPC,
DEFB123, MOSPD1, CSNK2B, CTSZ, CYB561A3, RPL32, SPAG7, HK3, HNRNPL, RAPGEF1, CPXM1, ANXA4, PAIP2, PATE1, PSME1, IRX6, UGT1A9, OCIAD1, CIMIP1, ANTXR2, OR51E1, MANEAL, HTR1A, ATP5F1B, GRIP2,
BET1, DUSP4, CLEC12A, FKBP10, DEPDC1, AKTIP, MMD2, KLHL25, KCNIP4, GPNMB, IFIT1, SCD5, MAPK11, IL16, MXI1, CLDN1, SLC18A1, SUCLG1, RAD17, NEU2, TFAP2C, GUCA2A, HPCA, DEFB114, SGTA,
RPL41, CD53, PIGY, ANTXR1, LSM4, LBX1, BLM, NLRC5, RAB40C, IVD, HLA-G, IREB2, PTPRE, CCNB1, DUSP2, STIP1, AOX1, KLF4, CARD16, AOAH, FAT1, FCGR3A, SEC11A, TRAM1, ITGAV,
UGT1A1, IL1RAP, PLXND1, RBM6, MAGEA1, DTX1, MARCHF3, GLI2, PRKCZ, MT3, SLC11A2, KCNA4, NUBPL, RAET1E, GPX3, RNASEL, CASKIN1, TSPAN12, AURKAIP1, PDCL2, AHCY, JUND, ZSCAN10, TOX, IRX3,
EEF1A1, ETV5, ADORA3, PTCH2, CAMKV, PML, MYBPC3, KAZALD1, WARS1, FGF3, SPMIP8, CTPS1, USP42, ADCY5, SP1, LRSAM1, SH3GL2, SFMBT1, ESPN, UBE2D3, GAGE12I, MUCL1, AKR7A2, RAB5A, PIWIL3,
ANAPC16, FCER1A, ARL6IP4, SNRPA, RAB25, DPP7, IFITM3, KCNC2, ATF1, GPBAR1, PTX4, ZNF239, ZNF233, CPSF4, DKK1, F13A1, ACTN2, PROC, RGS2, FKTN, GAN, SLC50A1, ADCY1, CBR1, PDE7A,
SPTA1, GBP2, ADCY3, ADCY9, LSP1, XKR4, DAAM2, ANO6, HSPE1, SCNN1B, EHMT1, MMP20, WDR11, NOX3, KCNMA1, TBK1, GIN1, DOK2, NINJ1, ST3GAL6, GCNT2, RPE65, PLAGL2, GRHL1, BAGE2,
EIF3CL, DEFA4, ABO, CD226, GRM8, AMELY, SYCP2, RPAP3, CREBBP, CDC16, MIR27B, YWHAQ, PARL, AVPR1A, LAMC1, DDX4, SGK1, MATN3, AVPR1B, VCAN, GPR63, HERC3, SLC2A4, MON1A, DAPK2,
ZFP64, ELAVL1, PLAUR, KNL1, AMELX, SCARA3, AP2B1, PIAS3, ADH4, PLA1A, PRIM1, MT1A, FCRL5, PLEKHA7, MSR1, HDAC10, KIR3DL1, OSMR, UNK, DNASE1, CCR8, LY9, HPN, ACAT1, CROT,
NKX2-3, ELP1, DNAJA1, BLNK, TSPAN16, BNIP1, ANO10, SIGLEC9, RAP1B, ST3GAL4, JAG2, RYR3, KLK10, TOP3A, GGH, AIRE, ZDHHC14, OSBP2, ELL2, PDZK1, ARHGEF5, IL1R2, CHIA, LIN9, CEP120,
DHRS2, STAC, NME3, CCN4, NME4, SLC4A1, ECH1, TNFAIP8, ISOC1, CCNY, PRDX1, ZBP1, NLRP10, CYSLTR2, SLC37A2, NPC2, RAPH1, KIN, CAMK2B, LDB1, HIGD1A, CRTAM, RCL1, GAB2, SHMT1,
AGPAT2, FCN1, RAB30, TREML1, MAPK8IP3, SLC2A12, MPEG1, STATH, PCSK5, CABS1, BSCL2, LRRC38, RBP2, GSN, IL17F, KRT38, EIF3K, LEMD3, SLAMF6, AP3M2, ANXA6, CLC, PDGFA, GNB3, HSD17B1P1,
PLD5, RCC2, SMC6, CTCFL, LRRFIP1, PGM1, HYAL2, MAPK10, RNASE1, HOXA10, GNAL, ADCY10, FCRL4, ATP6AP2, FLT3LG, RHOU, COL13A1, THYN1, GMIP, NTRK1, RPL13A, CAPN10, LRPAP1, NDST2, TXNDC17,
SLC30A8, HAND2, IGKV1-17, TREML2, IFNAR1, IRF5, DVL2, IGHG1, UPK3A, PACSIN1, GPR135, CLEC3B, LYL1, SLMAP, SHROOM3, HNRNPU, ADAM12, PIK3R1, LY86, CHST2, TRAF1, KDM8, PARK7, WNT2B, RYR2,
AOPEP, PAIP1, DYRK1B, NDUFAB1, MARK1, L1CAM, EMG1, PSG6, SIGLEC10, TNMD, EMCN, EGOT, TIMP4, LRG1, CDH17, PIAS1, GJA1, UQCRC1, CD70, ADCY8, POFUT1, TFF1, LRRC32, SLC5A3, MXD3,
GNPNAT1, BNIP3, SEMA6C, FSHR, CDS2, HOOK3, FBXW7, INSM2, FADD, HERC4, OPRK1, AMPD3, MERTK, DLX1, DNAJC7, DEFA1B, RAI1, DLX3, ATF7, CD300A, THEM4, KLK13, PFDN5, PGLYRP3, UBIAD1,
AFM, MECP2, NMUR2, DYSF, ACKR3, ADH1B, MFN2, RBP3, ADCY6, FBLN2, SACS, TAB1, CHST4, OR5K2, CACNB2, SIX4, GHRHR, GSTP1, TRIB1, SIGLEC15, SCARF1, YRDC, KCNJ11, VPREB1, NEXN,
BIK, LMX1B, FSTL3, ADAMTS20, FABP1, RGS10, SIX3, BGN, JDP2, FEN1, ZNF77, UGDH, CPN1, OXT, CDC6, A1CF, DEFA1, CEMP1, KLRB1
